Term: renal cortex (part 2 of 3)
Species: Sus scrofa
Database: TISSUES (Jensen lab), experiments channel; confidence from 1 to 5
Description: Cortex of kidney.
Identifier: BTO:0001166
Parent terms: part of kidney
Aspect: BrendaTissueOBO

Genes annotated directly: confidence 0, Array, continued:
TXLNB TXNRD3 TYRO3 TYW5 UACA UAP1 UBASH3B UBE2B UBE2D4 UBE2G2 UBE2QL1 UBE2V1 UBE3A UBN1 UBOX5 UBQLN4 UBXN2A UBXN8 UCK1 UCP2 UCP3 UFSP2 UIMC1 ULK2 UNC119
UNC13B UNC13D UNC45A UNC5A UNC80 UNKL UPF2 UPK2 URB2 URM1 UROD USB1 USF2 USP1 USP11 USP13 USP21 USP28 USP35 USP36 USP37 USP47 USP5 USP6NL UTF1
UTP11 UTP14A UTP20 UTP25 UTP6 UTS2 UXT VAMP1 VANGL1 VANGL2 VARS2 VAT1L VCAN VCF1 VDAC1 VENTX VEPH1 VGLL4 VILL VIPAS39 VIPR1 VIPR2 VLDLR VMA22 VPS16
VPS18 VPS26C VPS37D VPS52 VPS54 VPS8 VRK1 VRK3 VSTM2A VSX2 VTCN1 VTI1B VWA1 VWA2 WAP WASF3 WBP2 WDCP WDHD1 WDR12 WDR24 WDR25 WDR27 WDR3 WDR33
WDR37 WDR38 WDR45 WDR46 WDR6 WDR62 WDR75 WDR76 WDR77 WDR87 WDR90 WDR91 WDR97 WEE2 WFDC3 WFDC5 WFIKKN2 WHAMM WHRN WIPF3 WIPI1 WIPI2 WNK3 WNT1 WNT10B
WNT2B WNT4 WNT5B WNT7A WNT9B WRAP53 WRAP73 WRNIP1 XCR1 XIRP2 XKR4 XPA XPO4 XRCC1 XRCC3 XRCC6 XRRA1 XYLT1 YBX2 YDJC YKT6 YLPM1 ZAN ZBTB1 ZBTB18
ZBTB2 ZBTB26 ZBTB33 ZBTB35 ZBTB37 ZBTB48 ZBTB7B ZBTB8A ZC2HC1A ZC3H12C ZC3H12D ZC3H3 ZC3H4 ZC3H6 ZC3HC1 ZCCHC4 ZDHHC14 ZDHHC15 ZDHHC18 ZDHHC2 ZDHHC23 ZEB1 ZFAND2A ZFP1 ZFP30
ZFP92 ZFTRAF1 ZFYVE26 ZFYVE27 ZIC3 ZKSCAN4 ZKSCAN5 ZMAT1 ZMAT3 ZMAT5 ZMPSTE24 ZMYND10 ZNF143 ZNF146 ZNF174 ZNF175 ZNF18 ZNF182 ZNF184 ZNF2 ZNF205 ZNF213 ZNF23 ZNF239 ZNF250
ZNF26 ZNF268 ZNF276 ZNF277 ZNF287 ZNF335 ZNF34 ZNF346 ZNF354B ZNF365 ZNF366 ZNF385A ZNF385B ZNF395 ZNF423 ZNF438 ZNF449 ZNF45 ZNF451 ZNF467 ZNF48 ZNF512 ZNF518A ZNF521 ZNF536
ZNF541 ZNF576 ZNF582 ZNF583 ZNF613 ZNF622 ZNF629 ZNF641 ZNF648 ZNF655 ZNF662 ZNF671 ZNF674 ZNF684 ZNF687 ZNF689 ZNF7 ZNF703 ZNF711 ZNF740 ZNF76 ZNF777 ZNF787 ZNF789 ZNF79
ZNF792 ZNF81 ZNF830 ZNF831 ZNF839 ZNG1 ZNHIT6 ZPR1 ZSWIM1 ZSWIM5 ZSWIM6 ZSWIM8 ZUP1 ZW10 ZWILCH

Genes annotated directly: confidence 2, Array (1030):
A0A286ZUD7_PIG, A0A287BDP1_PIG, A0A5G2QCF0_PIG, A0A5G2QKX6_PIG, A1CF, A2M, AADAT, ABAT, ABCB7, ABCC2, ABCE1, ABCG2A, ABHD16A, ABHD2, ACAA2, ACADM, ACADSB, ACMSD, ACO1, ACO2, ACOT13, ACOX1, ACOX2, ACP2, ACSL1,
ACSS1, ACTA2, ACTG1, ACTN4, ACTR10, ACTR1A, ACTR2, ACVR1B, ACY1, ADD3, ADGRE5, ADGRF5, ADGRG1, ADGRL3, ADH5, ADHFE1, ADIPOR2, ADNP, AFTPH, AGFG1, AGMAT, AGPAT1, AGTR1, AHCYL2, AIDA,
AIMP1, AK4, AKAP13, AKR7A2, ALDH2, ALDH4A1, ALDH6A1, ALDH9A1, ALG10, ALG11, ANKLE2, ANKRD17, ANTXR1, ANXA11, ANXA2, AP1G1, AP3M1, APBB2, APEX1, AQP2, ARCN1, ARF1, ARFGAP3, ARFGEF2, ARHGAP35,
ARHGAP5, ARHGEF12, ARID2, ARL15, ARL6IP1, ARL6IP6, ARPC2, ARRDC4, ARSA, ARVCF, ASH1L, ASPA, ASS1, ATAD1, ATAT1, ATF6, ATF6B, ATF7IP, ATG4A, ATP11B, ATP13A3, ATP1B1, ATP2B1, ATP5F1A, ATP5IF1,
ATP5MC2, ATP5PB, ATP6AP2, ATP6V0A4, ATP6V0C, ATP6V0E1, ATP6V1A, ATP6V1E1, ATRN, ATRX, ATXN1, ATXN2, AUH, B2M, B4GALT1, BACE2, BAG3, BAG6, BAZ2B, BBX, BCL7C, BCLAF1, BHLHE40, BICC1, BIRC6,
BMPR1A, BMPR2, BNIP3, BNIP3L, BRAF, BRD2, BRI3BP, BTBD3, BZW1, C11orf54, C1orf210, C5orf51, C7, CA12, CA2, CACHD1, CACUL1, CALB1, CALM1, CAP1, CAPN2, CAPZB, CAV1, CBFA2T2, CBX3,
CCAR1, CCDC186, CCDC25, CCDC6, CCND2, CCNG1, CCNH, CCNI, CCNT2, CCNY, CCSER2, CD164, CD47, CDC27, CDC42, CDC45, CDC73, CDH16, CDIPT, CDK18, CDK4, CDKL1, CDKL5, CDS2, CEACAM18,
CEBPZ, CERS2, CES1, CETN2, CFI, CFLAR, CGNL1, CHP1, CITED2, CKB, CLCN3, CLCN5, CLDN10, CLDND1, CLEC18, CLIC4, CLINT1, CLOCK, CLPTM1, CLTC, CLTRN, CMBL, CMPK1, CNDP1, CNDP2,
CNGB1, CNIH4, CNN3, CNNM2, CNOT1, CNOT6L, COBLL1, COL1A2, COL4A4, COL6A1, COL6A3, COMT, COPA, COPG1, COPZ2, COX4I1, COX5A, COX6A1, COX7A1, COX7A2L, CPB2, CPD, CPEB4, CPNE3, CPPED1,
CREG1, CRIM1, CRYL1, CRYZ, CSDE1, CSNK2A1, CSTB, CTDSPL, CTNNB1, CTSA, CTSB, CTSC, CTSV, CTSZ, CTTNBP2, CXCL12, CYB5A, CYB5B, CYBRD1, CYLD, CYP2C33, CYP2D6, CYP4A24, DAD1, DAO,
DAZAP2, DCAF7, DCN, DCTN4, DCTPP1, DDAH1, DDOST, DDR1, DDX17, DDX6, DECR1, DEGS1, DGCR2, DHRS3, DHTKD1, DLG5, DNAJC3, DOCK8, DPEP1, DPM1, DPP4, DPP7, DPY30, DPYD, DPYS,
DTNB, DUSP1, DYNLL2, DYNLRB1, DYRK1A, ECE2, ECH1, ECHDC2, ECI2, EDNRB, EEFSEC, EFHD1, EGF, EGLN1, EGLN3, EI24, EIF2A, EIF3H, EIF3K, EIF3L, EIF4A2, EIF4EBP2, EIF4G1, EIF4G3, EIF5,
EIF5A, EIF6, ELP3, EMC4, EMCN, ENPEP, ENPP1, ENPP2, ENPP5, EPAS1, EPB41L4B, EPHX1, EPHX2, EPRS1, EPS15, EPS8, ERBB4, ERCC3, ERP44, ESD, ESRRG, EWSR1, EXOC1, EXOC2, EXOC4,
EXOSC7, EZR, F11R, F1SF13_PIG, F1STV2_PIG, FAH, FBLN1, FBLN5, FBN1, FBXL20, FBXL5, FBXO21, FCGRT, FDFT1, FEM1B, FERMT2, FGFR2, FH, FHL1, FHOD3, FLOT1, FLT1, FMO1, FMOD, FN1,
FOLR2, FOXK2, FOXN3, FOXO1, FOXO3, FRAS1, FRS2, FRYL, FUBP1, FYCO1, FZD4, G3BP1, GAB1, GABARAP, GALK2, GALM, GALNT11, GANAB, GBA2, GDI2, GET4, GGACT, GGN, GHITM, GK,
GLB1L, GLG1, GLIS3, GLO1, GLRX5, GLT8D1, GLTP, GLUD1, GLUL, GNA13, GNG2, GOLGA7, GOLM1, GOSR1, GOT2, GPAT3, GPAT4, GPR137B, GPT2, GRAMD1B, GRN, GSC2, GSK3B, GSR, GTF2A2,
H3-3A, HABP2, HACD2, HACD3, HADH, HADHA, HBB, HDAC1, HDAC6, HECTD2, HEPACAM2, HIBADH, HIF1A, HIGD2A, HIPK1, HLA-DRA, HMBOX1, HMGN4, HNF1B, HNF4A, HNRNPA1, HNRNPF, HNRNPK, HNRNPL, HNRNPUL1,
HOGA1, HSD17B10, HSD17B4, HSDL2, HSP90AA1, HSP90AB1, HSP90B1, HSPA12A, HSPA5, HSPB6, HSPD1, HTRA1, HUWE1, I3LBH4_PIG, ID2, IDE, IDH2, IDS, IGBP1, IGF1R, IGF2R, IGFBP7, IGSF11, IKZF3, IL6ST,
ILRUN, IST1, ITGA1, ITGA6, ITGAV, ITM2C, ITPA, ITPR2, IVD, IVNS1ABP, JMJD1C, JOSD1, KANK4, KARS1, KCMF1, KCNJ15, KCNJ16, KCNU1, KDR, KIDINS220, KIF5B, KIT, KL, KLHL24, KLK1,
KMT2A, KMT2E, KNG1, KRTCAP2, KYAT3, LAMA2-2, LAMB1, LAMC1, LAMTOR5, LAPTM4A, LAPTM4B, LARP1, LCLAT1, LDHB, LENG8, LGALS8, LGALS9, LGALSL, LIMA1, LIPA, LMBRD2, LOC100127131, LOC100152536, LOC100154071, LOC100158121-2,
LOC100510957, LOC100515554, LOC100517166, LOC100519675, LOC100525318, LOC100621389-5, LOC100624648, LOC100624650, LOC100737768, LOC100739719, LOC102164863, LOC102165761, LPCAT3, LRCH1, LRPAP1, LRRC28, LRRC8B, LTA4H, LUM, LY6G5B, LYPLA1, MAB21L3, MACF1, MAL2, MAN1A2,
MANEA, MAOA, MAP4K3, MAPK1, MAPK1IP1L, MATN4, MAX, MBNL1, MBNL3, MCCC2, MCCD1, MCL1, MEAF6, MED13, MED13L, MED28, MEF2A, MEF2D, MET, MGA, MICU2, MIOX, MIR328, MIR574, MKLN1,
MLEC, MLLT10, MMADHC, MME, MORF4L1, MORF4L2, MPZL1, MRPL17, MRPL49, MRPS10, MRPS21, MSL3, MSN, MTARC2, MTCH1, MTCL2, MTR, MTSS1, MYH11, MYL12A, MYL9, MYO1D, NAA60, NAAA, NABP1,
NACA, NAT8, NBR1, NCOA1, NCOA6, ND4L, NDRG1, NDUFA12, NDUFA9, NDUFB8, NDUFS4, NDUFV2, NDUFV3, NEDD4L, NELFCD, NF1, NFE2L1, NFE2L2, NFIB, NFS1, NHERF1, NICN1, NID1, NIPSNAP1, NISCH,
NIT1, NLK, NOP58, NOX4, NPHS2, NPL, NPTN, NR1I2, NR2F2, NRAS, NRP1, NSD3, NUCKS1, NUDT3, NUDT4, NUDT7, NUFIP2, ODF2, OGA, OLA1, OTUD5, OXA1L, P4HA1, PABPC1, PABPN1,
PAH, PAK1, PAK2, PAPOLA, PARK7, PARM1, PAX2, PBX1, PBX2, PCBP1, PCBP2, PCCA, PCCB, PCK1, PCK2, PCMTD1, PCYOX1, PDCD6IP, PDE1A, PDE4D, PDE8A, PDGFRA, PDIA3, PDK3, PDZK1,
PECR, PEPD, PEX1, PEX19, PFN2, PGAM1, PGAP1, PGRMC1, PGRMC2, PHF20L1, PHGDH, PHYH, PI4KA, PIAS1, PICALM, PIK3C2A, PIK3C3, PIK3R1, PKIG, PKM, PKN2, PLA1A, PLCB1, PLD3, PLET1,
PLPP1, PLPP3, PLPP4, PLS1, PLS3, PLXNA1, PM20D1, PMM1, PNISR, PNP, PNRC2, PODXL, POLDIP3, POLR2F, PON1, POPDC1, PPARA, PPARGC1A, PPIA, PPIB, PPIF, PPIL2, PPP1CB, PPP1CC, PPP1R12A,
PPP1R2, PPP2CB, PPP2R1A, PPP3CB, PPP4R3B, PPT1, PPT2, PRCP, PRDM2, PRDM4, PRDX1, PRDX3, PRELP, PRIMA1, PRKAR1A, PRKAR2A, PRKCA, PRKCI, PRLR, PRPF8, PRRC2A, PRRC2C, PSAP, PSAT1, PSENEN,
PSMA4, PSMB4, PSMB6, PSME3, PTBP3, PTH1R, PTMA, PTP4A1, PTPN13, PTPRD, PTPRK, PUM2, PXK, QDPR, QKI, R3HDM2, RAB10, RAB14, RAB1A, RAB2A, RAB30, RAB5A, RAB7A, RAD23B, RAE1,
RALGAPB, RAPH1, RARRES2, RB1CC1, RBM39, RBM47, RBMX, RCBTB1, RDX, RFX7, RHBDD2, RHOBTB1, RIDA, RMND5A, RNF10, RNF13, RNF152, RNF38, RNF4, ROMO1, RPL19, RPL34, RPL36AL, RPL4, RPL5,
RPL6, RPL8, RPN1, RPRD2, RPS12, RPS24, RPS4X, RPS5, RPS6, RPS9, RPSA, RRAGA, RSC1A1, RTN3, RUBCN, S100A11, SAP18, SARM1, SAT1, SCARB2, SCD5, SCML1, SDC2, SDC4, SDCBP,
SDHA, SEC31A, SEC62, SEL1L, SELENOF, SENP1, SERINC1, SERP1, SETBP1, SETD3, SF3A1, SF3B1, SF3B3, SGK1, SGSH, SIK3, SLA-2, SLA-6, SLA-DMA, SLA-DQA, SLA-DRB1, SLAIN2, SLC12A1, SLC12A6, SLC13A1,
SLC13A3, SLC16A10, SLC16A12, SLC16A4, SLC16A6, SLC16A9, SLC17A1, SLC1A1, SLC22A1, SLC22A2, SLC25A1, SLC25A11, SLC25A3, SLC25A44, SLC26A7, SLC29A1, SLC30A6, SLC30A9, SLC37A4, SLC39A8, SLC39A9, SLC3A1, SLC3A2, SLC40A1, SLC44A4,
SLC47A2, SLC49A4, SLC5A2, SLC6A18, SLC7A9, SLC8A1, SLC9A2, SLK, SMAD4, SMARCA2, SMARCA5, SMC3, SMPDL3A, SNU13, SNX17, SOD1, SON, SORD, SORT1, SPARC, SPCS2, SPP1, SREBF2, SRF, SRI,
SRPRA, SRRM2, SRSF1, ssc-miR-150, ssc-miR-181d-5p, ssc-miR-202-5p, ssc-miR-499-5p, ST13, STAT1, STAT3, STAU2, STIM1, STOM, STRADB, STT3A, STX17, SUCLG1, SUCLG2, SUMO2, SURF4, SUZ12, SYNGR1, SYNJ2BP, SYTL2, TAB2,
TACC1, TAF1, TAF2, TAF9B, TAGLN2, TAOK1, TAX1BP1, TBC1D13, TCN2, TEAD1, TET2, TEX261, TFCP2L1, TFG, TGFBR2, THBS1, THRAP3, THRB, TIMP2, TIMP3, TJP1, TM7SF3, TM9SF2, TM9SF3, TM9SF4,
TMBIM4, TMED10, TMED2, TMEM116, TMEM141, TMEM144, TMEM213, TMEM37, TMEM45A, TMEM47, TMEM68, TMEM9B, TMIGD1, TMSB10, TMSB4X, TNFRSF1B, TNKS2, TNS1, TOMM20, TOMM22, TP53INP1, TPCN1, TPD52, TPI1, TPM1,
TPST1, TRAK1, TRAPPC6B, TRIOBP, TRIP12, TSC22D1, TSC22D3, TSPAN1, TSPAN3, TSPYL1, TUBA4A, TUBB, TUBG2, TUT4, TXN, TXNDC15, TXNIP, UBA1, UBA3, UBAP2, UBAP2L, UBB, UBE2H, UBE2J1, UBE2L3,
UBE4A, UBL5, UBN2, UBR4, UPB1, UPP2, UQCRC1, UQCRC2, USP22, USP24, USP32, USP7, USP9X, UTRN, UVRAG, VAPB, VCL, VCP, VDAC2, VDAC3, VEGFA, VIL1, VIM, VKORC1, VMP1,
VPS29, WAC, WASHC5, WDFY3, WDR82, WFDC2, WIPF2, WLS, WNK1, WSB1, WWP1, XPNPEP1, XPNPEP2, YBX3, YEATS2, YIPF3, YPEL5, YWHAQ, YWHAZ, ZAR1, ZBTB17, ZBTB20, ZBTB44, ZDHHC6, ZFAND3,
ZFP36L1, ZMAT2, ZMYM3, ZNF207, ZNF652

Genes annotated directly: confidence 1, Array (4236):
GIGYF2, LOC100154182, PLCB4, MIR7-2, NAV3, SH3BGRL, REV3L, TAL1, NDUFB9, KCNE5, ACIN1, CASR, DHX35, SLC51B, ZKSCAN8, MIR185, SNX5, SPHK1, MTHFR, PTTG1IP, TRRAP, C11orf52, HMG20A, UBR3, PAN2,
BROX, C16orf72, NCS1, DUSP12, ACACB, SFT2D2, LTA, RAB19, CALU, FPGS, LIMCH1, NDUFS6, NCOA2, GOLGA4, DESI2, STAM2, USP40, ANKFY1, LEMD3, PTPRS, GOLPH3L, KIF21B, SPOPL, C12orf29, SCAMP3,
ADGRA3, ATP6V1G3, FGGY, NRK, ZCCHC17, EXOC5, STARD3, DNMBP, RNF26, EPB41, SYNE1, SLC38A9, CCT7, SLC2A2, FIGN, PLEKHB2, CARHSP1, TRPM3, GSG1L, EDC4, CNPPD1, DLEU7, PUM1, MAML2, THOC7,
LIFR, HIPK4, MRAS, ANKRD13A, FZD6, SCIN, SETX, AREL1, EPHA5, CIAO1, ZNF292, FOXP4, COX7C, LOC102162486, ACE, RACK1, WTAP, JPT2, TMEM70, ERFE, ssc-miR-30a-5p, PIGR, TPR, PIGC, RBMS2,
NBEAL2, PPM1B, ACADVL, MPHOSPH9, BBS4, ACTN1, ART4, ZMYM4, XRN1, SLC52A2, GALR3, TRIP11, TCF25, ARG2, MYO7B, TAB1, RYBP, NOP10, INSIG1, SNRK, FAM13A, DCUN1D3, INTS3, POFUT4, FMNL2,
RSRC2, RNF146, FIP1L1, ADO, SF3A3, COG7, CIDEB, ECHS1, PTPRG, ATL2, ATP1B3, MTFR1, SDC1, TDP2, CARF, CYSRT1, ARF5, FNBP1, HCFC2, IFT46, SEC63, ALG13, DNAJA3, HSD17B12, DNAJB5,
PBXIP1, GREM1, ENTPD6, PHC3, RBM10, TGFBR3, ZDHHC16, GGT1, HIBCH, ZNF385D, CMTR1, ALG6, NDUFAB1, PCSK5, PLXNB3, PTDSS1, PHETA2, IFT22, IQGAP1, USP34, HES7, PDE3A, RALY, LAMTOR1, GBE1,
KAT7, NGLY1, SLC15A2, RETREG3, ELP1, TP53RK, STUB1, NIBAN1, GGA2, RNF40, DCAF1, MRPS35, TRIM23, SUPT7L, GART, FYRD1, PRPS1, CDH6, KCTD9, NDUFS1, SKP2, CALCRL, ABCC9, PLPP2, STX3,
GPS2, PIPOX, PANK2, SF3B4, TTC3, NOM1, LOC110255172, LOC100522569, STRA6, MTM1, CNOT4, RELT, TMEM243, BACE1, ATXN3, ZMIZ1, FYTTD1, TMEM254, USP15, MON2, SRBD1, SMAD9, EIF1AD, BMP6, MXD1,
ZDHHC3, GGNBP2, CCPG1, TRMT112, PARG, KIF7, CHN2, ZNF445, ARF6, TTYH2, MYSM1, BLNK, MED1, AHNAK, RPL39, WASHC4, VAMP2, NCBP3, ZBTB38, PHF10, HECTD1, MMS22L, MAN2A2, NAA15, MIR210,
RNF224, A0A287ATV8_PIG, MIR23B, FHL2, SYNCRIP, CDC42SE1, OGFOD2, APOO, TBC1D19, LIG3, MAPRE2, LZTS1, ANKRD46, ELOA, CCN1, RUFY2, RANBP9, IL17D, SCCPDH, FOXI1, EXOSC4, PTBP2, SCAPER, F1RXG7_PIG, RPS7,
EIF5B, MFAP3L, FZD7, SH2B3, TMEM184A, NMT1, MYEF2, ACACA, SESTD1, ABITRAM, SYNDIG1, B4GAT1, TM4SF1, CXADR, RPS2, PFKP, OGT, RUNX3, FAXC, OXNAD1, TBCK, TCF7L2, ATP9B, CACNB2, APPBP2,
SALL1, CCNL2, MAPK10, CWF19L2, AP4S1, CTRC, MIR874, PRDM16, EYA3, HOXA7, HNMT, CD276, TMC7, SEMA6D, TWF1, NUDCD1, MCOLN2, COG1, TADA2B, GJA5, PITPNM3, SELENOT, SUSD6, TMEM62, SLC33A2,
VGLL3, DIP2C, CHPT1, LOC100512195, PARP8, PHB1, PDCL3, HOXA2, MED6, TRANK1, B4GALT3, ATP2A3, TMEM135, LOC102158693, EP300, UQCR10, CUL1, EXOSC8, MAVS, ZBTB39, F1SDC8_PIG, KCNJ3, PABPC4, BUB3, ARHGAP24,
WBP1, PPP1R12C, ZNF800, HOXD3, CISH, AKT1S1, PUM3, STRIP2, RETREG2, RFX1, ERAL1, LZIC, KLF5, MAK16, LOC100524431, LMBRD1, SSR1, NAA50, A0A287AX26_PIG, AGAP1, ZFP14, BCAT1, MCAT, MERTK, CD59,
LOC106506400, A0A5G2QBT0_PIG, ACTR3, LRRFIP1, TRAPPC2L, GMPPA, ROCK2, GALT, WDR55, HS2ST1, ARHGEF17, C2orf76, SLC9A1, CABLES1, MITF, SCAF11, MIRLET7A-1, ZNF280B, ARL8B, SPOCK3, RBM17, THSD4, MTMR4, SKIC8, MIR27A,
TOX4, DCX, ST6GAL1, STRN4, TMEM120B, MIR23A, GPC3, TET3, TTBK1, EDEM3, SLC22A23, ERGIC3, PDS5B, CP, REST, VDR, HIVEP1, ACTR3B, NXN, GATAD2B, IFT52, SLC25A38, EPB41L2, PJA1, CLDN4,
ENOPH1, CENATAC, GALNT10, RNF145, DIO1, MICAL3, IL17RA, IFT172, PIGT, STK25, COL3A1, SLC25A13, P4HA3, ADAMTS13, PSEN1, DDX18, FUCA1, AP5S1, WWOX, WHR1, CLCC1, NFKBIA, SMPD1, RALGPS1, CENPM,
RUVBL1, PLA2G1B, FNDC3B, FBXO42, PCBP4, RAMP2, HECTD3, TSPAN7, MUC1, FOXN2, SLC35F5, TMX4, PLEC, TEK, MESP2, MEA1, ATP5MG, FAM149A, RANBP10, NCSTN, LOC100521562, STARD7, A0A287B5Q2_PIG, PGD, RPA3,
BNC2, TARBP1, PPIL4, GRIN2C, PLEKHA5, IREB2, VAC14, EN2, KAT14, UXS1, SPNS2, ACADS, SLC25A35, NOTCH2, SLC35F2, A0A5G2RHI4_PIG, ANK2, AAGAB, NLRP12, EPG5, PM20D2, VSIR, SLC13A5, SYPL1, LOC100625810,
MAP3K1, BCLAF3, TSKU, INPP4A, MRPS15, RMDN1, EFNA1, SH3BP2, HYI, RPF2, CEP95, ITGA8, HELZ, SLC45A3, CCDC82, AEBP1, NTAN1, DYNC1LI2, HOMER2, VPS35, EOGT, TAGLN, ASCC3, CLNS1A, RAB40B,
YIPF1, FXR1, CAPN15, TRPV4, OMD, RDH5, NOL3, XPNPEP3, USPL1, MAPDA, KLF6, EXOSC9, ABHD6, CHST10, TSHZ1, PFN1, CUX1, GAK, ANAPC4, QRICH1, ENTPD4, LIMD1, VPS39, CEP43, COL14A1,
FXYD7, SHPK, CDK6, RCSD1, RIC3, GMDS, PHACTR3, WDR13, CHIC2, DESI1, LRRIQ4, ALDH1B1, LOC100155572, FLRT2, PLEKHM1, NCL, ALPK1, MAP2K4, PHF2, RALGDS, BGN, PTRH1, GGT5, LOC100624329, LDLRAD3,
GCLC, CEBPD, HM13, CDC26, PUS1, LOC100521877, KLF7, PRSS55, GMCL1, SLC16A13, PEX5, GSTO1, HCN3, GLCCI1, MICU1, SLIT2, HP1BP3, NR4A1, NPR1, DAAM2, EBF3, GAL3ST1, CHCHD10, SRPRB, BPNT2,
AASDH, C18orf25, CTIF, ANKRD40, CRAT, ATRNL1, TLR5, LSM1, ITSN2, CRISPLD2, ARPIN, FOXJ3, SEPTIN11, DAAM1, RBCK1, CREB3L2, THAP11, ZCCHC2, NOL12, SEC24D, OBSL1, CAVIN2, FAM13C, TASOR, VWA5B2,
ADGRL2, PIP5KL1, SZT2, RAB3GAP1, FARSB, SP1, DELE1, BTG1, RCAN1, EIF2AK3, IMP4, AKTIP, SNX7, UBXN2B, SLC9A8, SLC16A7, ETFDH, MIF, SNX3, CDC25B, EIF1B, ITGA3, GLMP, ARHGAP17, LOC100736566,
POPDC2, SLC16A5, PYURF, SPATS2, CLIP1, GPCPD1, DHX32, PPARG, BSDC1, ALG3, ssc-miR-296-5p, CDH11, SNRNP200, CEP89, TSPAN9, CYGB, NELFE, PRRT3, GTF2I, CYP21A1, FLNB, ZSCAN29, GPRC5C, RHPN2, CILK1,
NDUFS2, R3HDM1, KLF3, TRPC4AP, PI4KB, THOC6, ALDH18A1, UCHL3, UHMK1, HMGCL, FBXO28, NAALADL2, POLR3K, PREB, PRNP, SLC18A2, NSL1, ARIH2, LAMTOR4, CENPI, AHI1, NDUFA10, SRSF9, INTS14, P4HTM,
CPEB3, ATP8B1, STX2, TMEM263, BUD13, MANBAL, MKKS, WDR72, STK17A, TPM2, KCNIP2, SRSF4, PRR30, ANKRD50, PDCD1LG2, PLXNA4, SLC6A19, ANKRD10, HEXA, SUPT5H, UGDH, CEP295, CEBPG, EPB41L3, FEN1,
PHB2, AHCY, GSTZ1, H2AC21, TEAD4, NPHP3, TMEM167B, SPTLC1, LUZP1, SMARCD1, MIR1343, KLF12, JAG1, FGD6, RRP15, LRRK2, PITRM1, TRIM33, TAF5L, IGFBP2, CDC42BPB, ASL, ABCB9, BLOC1S1, PDK4,
TTC33, NUMA1, SLC25A26, APOM, ZBTB7A, CMIP, SLC1A5, CDKN2A, C8orf82, ITIH5, ZCCHC14, TXNDC17, EMP2, SPAG9, SRRT, LOC100624136, ADGRL4, OR6V1, TSNAX, ZNF644, KPNB1, MTREX, NDUFS7, SLA-DQB1, DOCK9,
GJB1, STAU1, SLCO2A1, WIPF1, LOC100622590, TENT5C, UQCRFS1, MCUR1, NDST2, TOR1AIP1, DTD1, SLC44A3, ATP11C, DLGAP1, CCNG2, CTRB2, ELOB, DRG1, PTPN12, NRF1, TMEM191C, ZFAND2B, SNRPA, GLB1L2, BPNT1,
NOP53, BCL2L13, DCAF12, ASPDH, NDUFB2, PCGF2, PPP6R2, TRAM1, SMG7, TYMS, TTR, ARPC5L, DHRS4, MYOF, ZFYVE9, SPG7, SERPINF1, KIAA1671, COMMD6, DMXL2, FGD3, PRCC, ANKRD44, KLHL9, DERL3,
SFXN5, IDH3B, MIGA1, GPBP1L1, SNAP23, FCN1, IGSF10, PDIA4, SP3, FBXW5, OCRL, SGPP2, DHRS7, PPP1R15B, STAT5B, CNOT9, C1QB, FMO5, TTC22, DKC1, BCKDHB, PDIA6, OSBPL3, CHD4, PARP1,
NEDD9, ARMCX3, PPP4R2, MYO1E, PTPRA, FOXP3, TTC31, ZC3H14, RBM6, CLSTN1, LSM3, BRICD5, STX7, AMFR, METTL25, PTGER3, STK35, SCARB1, UBR1, SLC35B4, SYT12, LOC100513346, MEX3C, COPS7A, SH3KBP1,
CRHR1, STT3B, TMEM255A, SLC35B2, SC5D, CLDN5, NTRK3, WARS1, PLIN1, PRRG1, PSMA3, LMAN1, ATF2, SGSM1, NR4A3, CDK7, CNNM3, BLZF1, ZKSCAN1, PPM1A, GUCA2B, RIC8B, ATP23, ADGRA2, ADAMTS15,
SLMAP, SLC5A6, EHD1, CHCHD2, FMR1, ATXN1L, CALCOCO2, C7orf25, MOSPD1, THOC1, IFT88, HLTF, SNX9, KLF4, STX16-NPEPL1, SLC35B1, TRAPPC13, SS18L2, SPATS2L, COQ2, MAP4K4, ZNF428, DDX28, ARSL, RETSAT,
ENDOD1, AQP7, MPPED2, RAB3GAP2, HOXD9, SMYD2, PLCL1, DDX3X, COPZ1, CERS5, ZHX1, RNF115, DTNBP1, INTS12, EMC8, SOD2, PRP4K, PAPLN, SCRN3, C6orf89, SCAF8, FOXJ1, TMLHE, EMSY, MDN1,
DEF8, BYSL, MTMR3, EIF3A, MAU2, BACH1, SEPTIN7, POLR2H, PLBD2, PDCL, NKD1, GPER1, PLEKHA1, RBAK, LOC100624131, ssc-miR-199b-5p, DYNC1LI1, USO1, PFKFB2, HNRNPA2B1, MRPL10, PREPL, B4GALT5, TMX1, FBXW4,
PPTC7, RNF2, SLC39A7, EEF1B2, DRAM2, MSRB3, AMN, ITSN1, CHD6, ATP6V1D, DNAJB3, MAT2B, H1-3, ARMH3, USP3, SYF2, MGRN1, MBD5, TXNDC12, ST8SIA1, ETFA, TRPC1, GRIPAP1, TPP2, TRARG1,
RAB31, NKAPD1, PGS1, MPC2, NAXE, MIR182, OTUD4, SARAF, RNF170, FLRT3, COPS4, SACM1L, ISLR, CYP27A1, ARL6, NHLRC2, GTF3C5, DBNDD2, C1QTNF2, CCDC47, UTP18, ZNF516, CAB39, NGEF, FHIP1B,
SEMA3G, CREB5, TRAPPC8, STAG2, GP1BB, EIF4EBP1, FKBP5, HACE1, DHX57, CASP3, MAPRE1, MCU, PTPN3, SPOP, ADCY9, LAMTOR3, SREK1IP1, PARD6B, TMEM63A, MTERF1, RAB11A, ASCC2, PER1, PTGES, MBOAT2,
BASP1, HAO1, SAMD8, PARL, MST1R, TCF4, RC3H2, USF3, MTMR10, TPMT, CDC14A, EXTL3, KIFBP, ADSL, CD58, POLDIP2, ZNF329, SNX13, NCAM1, MYRIP, TRIM47, TAPBPL, MPLKIP, MYCBP2, KCNQ4,
PDE1C, RAP1GAP, RXRB, INTS9, ARHGEF7, FIBIN, ARRB2, NCBP2, PLA2R1, ARHGAP42, CASTOR1, MSMO1, PARN, ARL2, UHRF2, SEM1, NCK1, SEMA6A, ADK, KHDC4, DUSP3, PI4K2A, OSBPL6, TFR2, PTEN,
RBBP5, KCTD3, TMEM87A, CASQ2, ERMAP, PLEKHG2, TBC1D12, NR4A2, INPP5K, ATG9A, PYGL, GPC4, ZNF75D, STIL, HEXD, FBXO9, GORASP1, IL1R1, CNOT3, THRA, P3H2, HDAC9, PNOC, CDKN1B, COQ5,
RNF44, LAS1L, CORO2B, DEK, WDR7, C2CD5, RARS2, XPR1, FGF2, UNK, SLC25A36, UPRT, VAMP3, SORCS2, SLC2A4, INMT, SOS2, TMTC2, CLDN1, LRCH3, RABIF, PCIF1, PTPN1, GATC, HAMP,
C1orf21, TMEM131, TMEM209, FGG, SLC39A5, POLR2G, CAPN6, HSF4, RNLS, ACBD3, PIP4P1, CLU, LOC100513517, STAT2, NEK7, ssc-miR-1249, IFT122, UFD1, MRPL48, CEP192, CPOX, LARP4, PIP4K2A, ALG8, ERO1A,
RPE, WDR20, DENND10, IGF1, RMP64, SVEP1, CAMKK2, PHIP, RYR2, TMEM115, HSDL1, CLYBL, SLC2A5, ASAP3, RDH11, PDZD11, XPC, XRN2, NRROS, SHC1, ADAMTS9, JTB, PABPN1L, CITED1, SPTLC2,
NEDD8, ZNF362, F8, AGO2, SNAP29, KLF13, PRKCQ, PRPF3, ETFRF1, OSTF1, NT5DC1, IRAG1, CHST15, GATA3, AGO4, FAM3C, ECM1, CTNS, XRCC5, PCNX1, RRAGD, HDAC4, NUP214, NARS1, TNS3,
ENPP4, BOC, ARPC1B, ALDH3A2, WDR86, RNF19A, ASH2L, H2AZ1, RRBP1, USP38, KIZ, SNX19, FAM20B, PRPF40A, METTL3, NCOA3, DEPDC5, TTC39B, DNAJC8, IMMT, GPRC5B, TAOK3, AMOT, ZNF606, IPO13,
DLC1, ENSA, PBX3, LHFPL4, ZC3H15, ALS2, C6orf52, NIPAL3, ALMS1, MED17, HGD, IRAK3, TXNL1, LPIN3, SLC9A3, TMEM106B, VPS35L, MIR935, SLC7A2, PPARD, NIFK, EFR3A, NUBP1, CYTH1, LOC100515348,
ERCC6L2, MAP3K9, ACP6, PRODH2, MIR320, PSMB7, TUBB4A, PCSK6, TOP1, NSF, PPP6R1, NXF1, RBM26, MED23, ACTC1, TADA2A, BAZ2A, ROBO1, PLXNC1, DIMT1, SLC2A11, RANGAP1, KLF9, POMT1, YAP1,
UFM1, PDZK1IP1, CTTNBP2NL, POU2F1, LDAH, HUS1, TLR4, RBM18, MALT1, TBC1D22A, MIR149, CYTH4, EPB41L1, CYP7B1, AGK, NUDT13, FBXO7, SCRN2, LOC110255326, ZNF697, GJB7, SLC46A3, KLHL18, LOC110257935, PRXL2C,
VPS13B, MRPS22, DAB1, PDE6D, MTFR1L, MBTPS1, GGH, ARHGAP12, HIVEP2, AP5Z1, ARPC1A, HIRA, STX18, SPARCL1, MARF1, RER1, WT1, REEP6, CEP104, NTRK2, FURIN, NOL11, CHD2, MRPL18, RNF144A,
SULF2, PEG3, LTBP1, KREMEN1, GYPC, CXXC1, GPR155, RTCB, OXSR1, MROH1, ADCK5, CDK8, A0A5G2QK97_PIG, PEBP1, UBA6, TMEM41A, MAGED1, SIN3A, I3LLG5_PIG, PCOLCE, LOC100522225, LOC102159861, ZFHX3, NT5DC2, ssc-miR-769-3p,
DPYSL2, GHSR, SLC8A2, DMXL1, PPFIBP2, AP1B1, TIAL1, SLC30A3, TMEM52B, NBEAL1, POLR2C, TXNDC11, XKR6, TMEM127, ELMOD1, CLN6, UBFD1, SRC, USP25, CCRL2, SKA2, DPP8, ERLIN2, PACC1, SGPP1,
TSC1, ACBD5, FCHSD2, ACOX3, MRPL53, GDAP2, C16orf58, ZNF507, AHR, SEC23B, TBC1D10A, GNAI3, EIF2B1, WDR19, KIAA2013, NHEJ1, SOD3, CACNA1I, AIFM1, CCNDBP1, BCAS3, MIR181A-1, PDPR, PLTP, KDM5C,
ADGRL1, STK24, PTGES2, HOXD10, LOC100518170, ORC4, GOLIM4, EMG1, BTBD7, ZBTB47, PCSK7, CD79A, IKZF2, MTO1, SCMH1, AHCTF1, ARRB1, SH3D19, PGM1, LRATD2, ITPK1, EXOC7, TTC9C, BOD1L1, DST,
SAP130, DPY19L3, DR1, TAF11, USP19, USP8, ANAPC2, ADAM22, RHOT1, CCDC149, UFL1, RNF41, PCDH15, SRP72, POGK, CD9, ISG15, ZCCHC7, FUT8, RING1, CPSF6, ASB3, DNAJB9, MSL2, GBA1,
QPRT, GAB2, RRAS, MTHFD1, FYN, RSL1D1, EEF1D, VSTM4, CC2D2A, PLPBP, TRAPPC9, COPS2, SFT2D1, EML4, DHX16, ZEB2, ZDHHC9, NHSL1, MICAL2, MIR383, ENAH, SLC30A4, BCAT2, BCL6B, TFPI2,
DENND4A, SLC26A1, BNIP2, KLHL2, ASIC1, TXNRD1, PTCH1, GUCY1B1, PSMD11, NAA10, SMAP2, VSIG10, CUX2, SYNPO2, EEF1AKMT3, DDO, OAF, SMARCAD1, VAMP7, KCNK1, GTF2B, GNL3L, MCEE, ICMT, MAP3K13,
KALRN, NAA25, HS6ST1, HS1BP3, GLYR1, ARHGEF3, PPME1, MTMR9, TBXAS1, SDCCAG8, PIGV, TBX3, OPA1, IDH3G, ATP6V1C1, RPL14, ANTXR2, UNC50, AKAP17B, F1S3X0_PIG, IL17F, ZNF281, IQSEC1, C1QTNF1, VAMP4,
I3LKY7_PIG, CLEC16A, DBP, ZMYM2, PINX1, PIGO, RIGI, RAB11FIP2, ZBTB6, NDUFAF1, AGPAT3, EIF3I, JCHAIN, ZMIZ2, TYROBP, DDX54, CHMP4B, DNASE1L1, PFKFB3, AMDHD2, C8orf37, TMEM176B, DUSP16, FREM2, CRTC2,
UFC1, PISD, CDK10, SRSF5, MIOS, MGST3, SERPINB1, DISP1, GFRA1, CYTH2, JMJD8, ADGRG6, WDR48, MAPKAPK3, IRS1, KPNA3, SNX27, ESS2, CCT3, PACSIN2, COPG2, COMMD4, LIAS, ALPL, NAPG,
SLC66A1, SLIT3, PLA2G7, FAM120A, ZNF70, SCAI, LOC100154179, ACSL3, TTC1, SPRY1, VPS11, SPPL2A, STS-2, PFAS, ARGLU1, POT1, MXI1, MED15, ATP5F1E, RTL6, LOC100156775, ATP5MF, TKT, U2AF1L4, LMBR1,
MTARC1, XPOT, OSMR, VAX1, LIMK2, SCART1, RPL7, BAZ1B, BCL2L1, NDFIP2, GHR, POGZ, IARS1, AIG1, HIP1, REXO2, INTS7, FBXO8, TF-2, F1S975_PIG, TIMM50, DIABLO, NFKB1, DHDDS, LGALS7,
IGSF3, CRBN, ITPRIP, LRR1, FBXO6, FAM199X, RHEB, PPAT, PRR14L, SPRYD7, CPXM2, KCNMB1, POLR2A, AMZ2, MTIF2, FAM102A, UBE2Q1, NCOA4, HOPX, SBNO1, APEH, EFEMP1, COQ10B, PAFAH1B1, CCT5,
TMBIM1, TRPM7, LRRC47, LOC100737113, TFAM, PRKD1, BCL11B, TXNRD2, SLC50A1, GABBR1, PHTF2, KDM7A, DICER1, FCGR2B, RBL2, KCNJ2, SQOR, RNGTT, FHIP2A, LMO7, PXMP4, SMPD4, MTPAP, PAN3, MFSD8,
MYADM, ATP6V0A2, CASC3, PFKL, CIZ1, ABR, RAB11FIP4, TMEM175, RNF150, ATG4C, PRTFDC1, TLK1, NOL4L, ZBTB11, PLEKHG3, RSPRY1, LPP, HPS1, CD84, LRRC27, ATXN7L1, I3L9Z6_PIG, DNAJA4, RCL1, PPP3CA
